InterPro Predicted Protein Domain Annotations
Organism: Homo sapiens
Source: Harmonizome
Protein domains predicted for gene products based on sequence similarity to known domain signatures

TMEM229A (Immunodeficiency virus transactivating regulatory protein (Tat))
RAB3GAP2 (Rab3GAP regulatory subunit, C-terminal)
PTPN5, PTPRR (Protein-tyrosine phosphatase, receptor type R/non-receptor type 5)
PIK3R1, PIK3R2, PIK3R3 (PI3 kinase, P85 regulatory subunit)
KANSL3, TEX30 (KAT8 regulatory NSL complex subunit 3/Testis-expressed sequence 30 protein)
PPP1R15A (Protein phosphatase 1, regulatory subunit 15A/B, C-terminal)
GLCCI1 (Glucocorticoid-induced transcript 1 protein)
HARS1, HARS2 (Histidine-tRNA ligase/ATP phosphoribosyltransferase regulatory subunit)
GMEB1, GMEB2 (Glucocorticoid modulatory element-binding protein 1/2)
CNEP1R1 (Nuclear envelope phosphatase-regulatory subunit 1)
PPP1R36 (Protein phosphatase 1 regulatory subunit 36)
CSNK2B (Casein kinase II, regulatory subunit)
PSMD8 (26S proteasome non-ATPase regulatory subunit Rpn12)
PPP1R16A, PPP1R16B (Protein phosphatase 1, regulatory subunit 16A/B)
TGOLN2 (Trans-Golgi network integral membrane protein TGN38)
KANSL2 (KAT8 regulatory NSL complex subunit 2)
STAR, STARD3 (Steroidogenic acute regulatory protein-like)
NHERF1, NHERF2 (Na(+)/H(+) exchange regulatory cofactor NHE-RF)
DPM2 (Dolichol phosphate-mannose biosynthesis regulatory)
IREB2 (Iron regulatory protein 2)
KANSL1, KANSL1L (KAT8 regulatory NSL complex subunit 1)
PRKAR1A, PRKAR1B, PRKAR2A, PRKAR2B (cAMP-dependent protein kinase regulatory subunit)
RAB3GAP2 (Rab3-GAP regulatory subunit)
STAR (Steroidogenic acute regulatory protein)
MYRF (Myelin gene regulatory factor C-terminal domain 2)
GCHFR (GTP cyclohydrolase I, feedback regulatory protein)
HEBP1, HEBP2, TEX264 (Regulatory factor, effector binding domain)
RRS1 (Ribosomal biogenesis regulatory protein)
CSNK2B (Casein kinase II, regulatory subunit, beta-sheet)
ESR1, ESR2, ESRRA, ESRRB, ESRRG (Oestrogen receptor/oestrogen-related receptor)
